Gene set: response to amino acid (GO:0043200)
Species: Caenorhabditis elegans
Database: WormEnrichr library GO Biological Process GeneRIF Predicted zscore
Set type: genes predicted for the term from their co-expression with genes already linked to it

Genes (200):
C14A4.12, xbx-5, ncr-1, nlp-14, unc-18, kvs-3, gfrl-1, kcnl-1, pdf-2, ifb-2, dmsr-8, gcy-28, unc-82, aexr-3, lim-9, unc-14, exp-2, glt-4, flp-3, inx-1, F37A8.5, K03A11.5, snf-3, flp-18, pdfr-1,
lev-10, unc-7, mrp-1, fbxl-1, F46G10.2, nhl-1, lfe-2, ceh-18, F32B5.7, nep-11, unc-80, eat-6, daf-5, gar-2, klu-1, T12D8.9, nlp-3, F07H5.4, pde-6, Y15E3A.4, gbb-2, srlf-32, nlp-13, unc-13, unc-10,
rbf-1, catp-7, cpna-5, nkb-3, jnk-1, hif-1, rpy-1, ampd-1, flp-13, T01E8.1, unc-49, camt-1, tpa-1, snt-4, ncx-4, VM106R.1, flp-6, gbb-1, H10E21.5, zyx-1, glb-25, unc-79, clip-1, mfsd-6, F21D12.3,
cest-26, azin-1, kin-29, rab-3, lgc-39, dmsr-1, nhr-45, hlh-11, unc-53, mgl-2, pde-4, rskn-2, twk-8, unc-103, dop-5, lec-3, C26D10.6, fbxl-4, egl-10, DH11.5, unc-104, kin-1, tax-6, let-756, nep-2,
T12A7.2, tent-5, nlp-8, mef-2, tom-1, glb-24, aat-5, ZK131.11, mca-3, unc-58, kin-2, Y70G10A.3, tat-2, madf-9, nhr-88, olrn-1, unc-43, slo-2, cdka-1, Y43E12A.2, cah-3, T07F12.4, kcc-2, F32B5.6, K05F1.6,
tni-4, C34F6.10, ptl-1, qui-1, nrsn-1, sbt-1, cpna-1, dop-2, Y9C2UA.1, ZK121.2, egl-19, F10E7.9, T13H5.1, cal-4, ncx-2, lin-14, ncs-2, mig-39, sipa-1, pitp-1, marc-5, egl-8, T28D6.5, pxl-1, ZC581.9,
pde-3, npr-28, hda-4, ace-2, unc-36, unk-1, ckr-2, dlk-1, shl-1, klp-4, pde-1, jph-1, hir-1, seb-3, pef-1, nssp-70, mpz-1, nrx-1, ZK470.2, dgk-5, deb-1, lin-2, trak-1, nep-21, unc-2,
nep-26, akap-1, pes-7, Y71G10AR.4, atln-2, srr-4, nkb-1, plc-1, acy-3, rig-6, trk-1, eat-4, adah-1, nlg-1, klu-2, lin-18, gpa-7, gpcp-1, saeg-1, egl-4, ilcr-1, abts-3, lgc-50, unc-9, ida-1
